Set: GOBP_SNRNA_MODIFICATION
Species: Mus musculus
Database: MSigDB 2026.2.Mm, GO biological process
Description: snRNA modification
Exact source: GO:0040031

Members (7):
Dkc1 Larp7 Mepce Mettl16 Mettl4 Nhp2 Nop10
